Phenotype: prognathia
Species: Mus musculus
Database: Mouse Genome Informatics, Mammalian Phenotype annotations of single-gene genotypes
Description: abnormal protrusion of the mandible relative to the facial skeleton and soft tissues
Identifier: MP:0010208
Synonyms: prognathism
Parent terms: is a abnormal jaw morphology

Genes whose perturbation gives this phenotype (3):
- Fgfr3 (fibroblast growth factor receptor 3): Fgfr3<tm1Llm>/Fgfr3<+> PMID:19073250; Fgfr3<tm1Llm>/Fgfr3<+> PMID:23200862; Fgfr3<tm3.1Llm>/Fgfr3<+> PMID:37345656
- Smg1 (SMG1 nonsense mediated mRNA decay associated PI3K related kinase): Smg1<Gt(AG0297)Wtsi>/Smg1<+> PMID:23277562
- Ltbp3 (latent transforming growth factor beta binding protein 3): Ltbp3<tm1Bdvc>/Ltbp3<tm1Bdvc> PMID:25669657
